Set: RCOR3 human tf ARCHS4 coexpression
Species: Homo sapiens
Database: Enrichr library ARCHS4 TFs Coexp
Set type: genes whose expression correlates most with the named gene across public RNA-seq samples
Resource: http://amp.pharm.mssm.edu/archs4

Genes (299):
FAM76A, MTPAP, MRLN, BRWD1, ABCA5, TMEM245, RABGAP1L, FAM161B, IQCF3, ZBTB20, KAT6B, RGPD8, DDHD1, PHKG1, ZNF37A, NUPR2, ATXN7, KRT8P30, CCDC158, VEZT, ADRB1, RP11-460G11.2, MTCO1P28, ZNF572, VPS13B,
PHTF2, CCDC144A, LUC7L3, ZNF224, ETNK1, RPL23AP71, SLC30A8, OGT, GPBP1, SLC30A4, PPM1A, TMEM65, CBR4, RP11-291L22.9, REV3L, KMT2E, SAR1B, EXPH5, PHKB, PTPN20CP, MYO3A, CCDC144BP, ZNF354C, DPY19L2, RSPRY1,
SCG5, PDX1, TRIP11, CNST, QPCT, RICTOR, CCDC7, TRIM4, EPM2AIP1, RRM2P3, PCMTD1, CDH10, RFX6, KBTBD6, PEMT, CSNK1A1, CD46, MPV17L, WHAMMP3, SH3BGRL2, MRTFB, GSG1, SHISAL2B, LINC01347, RBM5,
TMEM17, RALGAPA1, PAM, ZNF615, MORC4, HERC1, VPS13A, RP11-486G15.1, LCOR, CXXC4, VAPA, ZDHHC2, TLK1, GRK3, ETFDH, PNISR, BCLAF1, EXOC6, GPR119, ANKRD20A19P, USF3, PPP1CB, AKAP9, CHD9, CCDC171,
RP11-386I23.1, NEUROD1, PTEN, MAK, ANKRD36BP2, PLCXD3, TEX35, RP11-278J20.2, RGPD6, PIKFYVE, ZNF236, INTU, MDM4, ASB4, CEP350, GEMIN8P4, DPP8, AGBL3, MAPK1IP1L, SLC36A4, KCTD18, OCLN, AEBP2, ELL2, SLC25A34,
SMARCA2, TET2, TSPAN12, LDHAL6CP, GLYATL1B, GSTM2, ETV6, MAT2A, CLN5, SCGN, INTS6, AC145141.1, ZNF483, STRN3, VPS13C, IGF1R, RPS12P21, ARID1B, STAM2, RP11-124L9.2, USP41P, PRUNE1, ATP8A1, RP4-816N1.8, TUT4,
PHC3, USP2, KCNK16, N4BP2L2, RP4-635E18.9, ZNF782, PDCD4, EFCAB13, EEF1AKMT3, SOS2, RP11-437B10.1, SLC41A2, FFAR1, FAM47E, C21orf91, CPEB4, ZFC3H1, NR0B1, TTR, ZNF570, USP24, SPAG16, EIF4A2P4, INS, UBE2B,
KMT2C, FBXO3, ODF2L, ZNF790, RP11-268I9.1, CDS2, FNIP1, SLX4IP, USP6, RPS15AP36, TBL1XR1, CHGB, MYLK3, TBC1D15, TMEM182, RGPD5, FAM153CP, SCG3, ZYG11B, GCG, DAPK2, FYB2, TSC1, RPL7AP57, FBXL20,
RAB3D, ASTN2, SEC22B, FAM174B, AKR1B15, CEP152, TRAPPC3L, ENO4, REV1, SWT1, ERLN, FBXO11, REEP3, RP11-33B1.1, RAB3IP, ETFRF1, CPE, ART3, ANO5, ZNF44, ICA1, BLTP1, PIGP, ZNF736, AC006116.27,
BLOC1S6, EGR1, PCMTD2, RSBN1, OPRM1, PARVB, MOB1B, ZBTB37, TMEM59, PCSK2, ABCC8, TULP4, CCSER2, PHF3, NFE2L3P1, TNRC6B, CFC1B, ZKSCAN1, EPC1, LIMCH1, CCDC110, NT5DC3, KCNB2, MORF4L1, COG6,
ZNF549, GIPR, RETREG1, LOC440461, CHD2, TM4SF4, FRY, EPPIN, HNRNPA1P29, KANSL1L, PTP4A2P1, ZNF542P, SENP6, CA13, ARMCX4, CLK1, UBR2, ANXA7, KCNJ11, PHF10, DNM1P46, STK33, NPHS1, CREBRF, MANEA,
DMD, ZNF626, CATIP, TSPYL1, LPGAT1, RBM6, EFCAB6, ZNF37BP, SCG2, COMMD10, ENPP4, PCF11, PPIP5K2, AGO3, ATOSA, RBL1, SFT2D2, NT5M, ZDHHC21, ERO1B, DDO, RNF217, UBR3, ELAPOR1
